Set: Leukoaraiosis
Species: Homo sapiens
Database: Enrichr library DisGeNET
Set type: genes associated with a disease
Resource: https://www.disgenet.org

Genes (36):
- GJB1 (gap junction protein beta 1)
- TREM2 (triggering receptor expressed on myeloid cells 2)
- GRN (granulin precursor)
- LAMB1 (laminin subunit beta 1)
- MMP9 (matrix metallopeptidase 9)
- ABCD1 (ATP binding cassette subfamily D member 1)
- POLG (DNA polymerase gamma, catalytic subunit)
- TYMP (thymidine phosphorylase)
- CHMP2B (charged multivesicular body protein 2B)
- MMP3 (matrix metallopeptidase 3)
- IFIH1 (interferon induced with helicase C domain 1)
- ACADS (acyl-CoA dehydrogenase short chain)
- RPS6KC1 (ribosomal protein S6 kinase C1)
- GJA1 (gap junction protein alpha 1)
- MTHFR (methylenetetrahydrofolate reductase)
- PSEN1 (presenilin 1)
- FKRP (fukutin related protein)
- C9orf72 (C9orf72-SMCR8 complex subunit)
- CYP7B1 (cytochrome P450 family 7 subfamily B member 1)
- RRM2B (ribonucleotide reductase regulatory TP53 inducible subunit M2B)
- GBE1 (1,4-alpha-glucan branching enzyme 1)
- KIF1C (kinesin family member 1C)
- PAFAH1B1 (platelet activating factor acetylhydrolase 1b regulatory subunit 1)
- MAPT (microtubule associated protein tau)
- ARSA (arylsulfatase A)
- ACE (angiotensin I converting enzyme)
- LIPT1 (lipoyltransferase 1)
- DPYS (dihydropyrimidinase)
- MTFMT (mitochondrial methionyl-tRNA formyltransferase)
- VCP (valosin containing protein)
- CSF1R (colony stimulating factor 1 receptor)
- APOE (apolipoprotein E)
- SQSTM1 (sequestosome 1)
- NOS3 (nitric oxide synthase 3)
- TMEM106B (transmembrane protein 106B)
- TMEM165 (transmembrane protein 165)
